LIMS2
Homo sapiens, Harmonizome dataset NURSA Protein-Protein Interactions

LIM and senescent cell antigen-like domains 2. This gene encodes a member of a small family of focal adhesion proteins which interacts with ILK (integrin-linked kinase), a protein which effects protein-protein interactions with the extraceullar matrix. The encoded protein has five LIM domains, each domain forming two zinc fingers, which permit interactions which regulate cell shape and migration. A pseudogene of this gene is located on chromosome 4. Multiple transcript variants encoding different isoforms have been found for this gene. [provided by RefSeq, Nov 2011] (NCBI Entrez Gene Database, 55679)

Link: http://www.ncbi.nlm.nih.gov/gene/55679
Set type: interacting protein
Association: protein-protein associations by co-occurrence of proteins in complexes recovered using IP-MS
Measurement: protein complex by immuno-precipitation followed by mass spectrometry

Genes (6):
HECTD3, NIPBL, GEMIN4, DNAH7, DDX20, MAP6
